# hypogonadotropic hypogonadism 13 with or without anosmia

Organism: Xenopus tropicalis
Source: Alliance of Genome Resources disease annotations
Evidence codes: IEA electronic annotation

A hypogonadotropic hypogonadism that has material basis in homozygous mutation in the KISS1 gene on chromosome 1q32.

Associated genes (1):
- kiss1 (kisspeptin): implicated via orthology, IEA based on KISS1 (Hsa), Kiss1 (Mmu)

Identifier: DOID:0090073
Synonyms: HH13; KISS1-RELATED CONDITION
Parent terms: is a autosomal recessive disease; is a hypogonadotropic hypogonadism; is a Olfaction Disorders
